Viral_Cairo08_25genes
Homo sapiens, GeneSigDB

Table S5.  Overrepresented pathways (p < 0.01) among genes differently expressed between HBs and non-tumor livers (bold: over-expressed genes  italic: down-regulated genes). Array count: Number of genes of the Pathway category in HG-U133A Affymetrix array. List count: Number of genes of the Pathway category in the list of differentially expressed genes between HBs and non-tumor livers at p < 0.001.

Tissue: Viral
Study organism: Human
Platform: affy_U133A
Source paper: PMID 19061838, TableS51

Genes (24):
- ABAT (4-aminobutyrate aminotransferase)
- ACAT1 (acetyl-CoA acetyltransferase 1)
- AGXT (alanine--glyoxylate aminotransferase)
- ALDH6A1 (aldehyde dehydrogenase 6 family member A1)
- AQP7 (aquaporin 7)
- ASL (argininosuccinate lyase)
- BCKDHA (branched chain keto acid dehydrogenase E1 subunit alpha)
- BCKDHB (branched chain keto acid dehydrogenase E1 subunit beta)
- C6 (complement C6)
- CAMK2B (calcium/calmodulin dependent protein kinase II beta)
- CPT1A (carnitine palmitoyltransferase 1A)
- CREB1 (cAMP responsive element binding protein 1)
- CYP2B6 (cytochrome P450 family 2 subfamily B member 6)
- CYP51A1 (cytochrome P450 family 51 subfamily A member 1)
- F9 (coagulation factor IX)
- FAH (fumarylacetoacetate hydrolase)
- FASN (fatty acid synthase)
- FDPS (farnesyl diphosphate synthase)
- GBA3 (glucosylceramidase beta 3 (gene/pseudogene))
- OGDHL (oxoglutarate dehydrogenase L)
- PAPSS2 (3'-phosphoadenosine 5'-phosphosulfate synthase 2)
- RPL28 (ribosomal protein L28)
- SMAD2 (SMAD family member 2)
- TSC1 (TSC complex subunit 1)
